microRNA set: RP11-400L8.2
Species: Homo sapiens
Database: miEAA, NPInter mature

microRNAs (12):
hsa-miR-140-3p, hsa-miR-208a-3p, hsa-miR-208b-3p, hsa-miR-30b-3p, hsa-miR-30d-3p, hsa-miR-30e-3p, hsa-miR-323a-3p, hsa-miR-488-3p, hsa-miR-499a-3p, hsa-miR-506-3p, hsa-miR-665, hsa-miR-760
